# SEC14L1

Organism: Homo sapiens
Source: Harmonizome dataset Pathway Commons Protein-Protein Interactions
Set type: interacting protein
Association: protein-protein associations from low-throughput or high-throughput protein-protein interaction data
Measurement: association by data aggregation

SEC14-like 1 (S. cerevisiae). The protein encoded by this gene belongs to the SEC14 cytosolic factor family. It has similarity to yeast SEC14 and to Japanese flying squid RALBP which suggests a possible role of the gene product in an intracellular transport system. Multiple alternatively spliced transcript variants have been found for this gene; some variants represent read-through transcripts that include exons from the upstream gene C17orf86. [provided by RefSeq, Feb 2011] (NCBI Entrez Gene Database, 6397)

Genes (3):
- EPB41 (erythrocyte membrane protein band 4.1)
- NRF1 (nuclear respiratory factor 1)
- UBC (ubiquitin C)

Link: http://www.ncbi.nlm.nih.gov/gene/6397
